SUMO transferase activity
Aspergillus nidulans FGSC A4, Gene Ontology annotations

Catalysis of the transfer of SUMO from one protein to another via the reaction X-SUMO + Y = Y-SUMO + X, where both X-SUMO and Y-SUMO are covalent linkages.

Identifier: GO:0019789
Parent terms: is a ubiquitin-like protein transferase activity
Child terms with annotated genes: SUMO conjugating enzyme activity (1); SUMO ligase activity (3)
Aspect: molecular function
Evidence codes: IEA electronic annotation; IMP mutant phenotype

Genes annotated directly (3):
- ANIA_10822 (uncharacterized protein): enables, IMP PMID:24279728; IEA
- ANIA_10240 (SUMO ligase MMS21): enables, IEA
- ANIA_04399 (E2 SUMO-conjugating protein UBC9): enables, IMP PMID:24279728; IEA

Further genes annotated to more specific terms (1):
ANIA_04497
